TMEM39A (Homo sapiens): relations recorded in MSigDB transcription factor motif sets

TMEM39A has its expression controlled by ATF2; ATF3; ATF4; CREB1; JUN; LEF1; VDR.